Organism: Homo sapiens
Source: Harmonizome dataset GO Cellular Component Annotations
Set type: cellular component
Association: gene-cellular component associations from curated gene annotations
Measurement: association by literature curation

Genes (16):
MEAF6, ACTB, MORF4L1, RUVBL2, EP400, EPC1, ING3, EPC2, TRRAP, KAT5, RUVBL1, ACTL6A, BRD8, YEATS4, MRGBP, DMAP1

Gene list: h4/h2a histone acetyltransferase complex
A multisubunit complex that catalyzes the acetylation of histones H4 and H2A. (Gene Ontology, GO_0043189)
Link: http://amigo.geneontology.org/amigo/term/GO:0043189
